# Human T-lymphotropic virus 4 group specific antigen (gene: gag)

Organism: Homo sapiens
Source: Enrichr library Virus-Host PPI P-HIPSTer 2020
Set type: human proteins that interact, or are predicted to interact, with a virus or viral protein
Resource: http://phipster.org/

Genes (26):
- APP (amyloid beta precursor protein)
- ATM (ATM serine/threonine kinase)
- BAG3 (BAG cochaperone 3)
- BRCA1 (BRCA1 DNA repair associated)
- CUL1 (cullin 1)
- CUL3 (cullin 3)
- ESR1 (estrogen receptor 1)
- GRB2 (growth factor receptor bound protein 2)
- NMT1 (N-myristoyltransferase 1)
- NPM1 (nucleophosmin 1)
- PLS3 (plastin 3)
- SFN (stratifin)
- SRC (SRC proto-oncogene, non-receptor tyrosine kinase)
- STAT1 (signal transducer and activator of transcription 1)
- STAT3 (signal transducer and activator of transcription 3)
- TERF1 (telomeric repeat binding factor 1)
- TERF2 (telomeric repeat binding factor 2)
- TSG101 (tumor susceptibility 101)
- UBC (ubiquitin C)
- UBD (ubiquitin like modifier D)
- YWHAB (tyrosine 3-monooxygenase/tryptophan 5-monooxygenase activation protein beta)
- YWHAE (tyrosine 3-monooxygenase/tryptophan 5-monooxygenase activation protein epsilon)
- YWHAG (tyrosine 3-monooxygenase/tryptophan 5-monooxygenase activation protein gamma)
- YWHAH (tyrosine 3-monooxygenase/tryptophan 5-monooxygenase activation protein eta)
- YWHAQ (tyrosine 3-monooxygenase/tryptophan 5-monooxygenase activation protein theta)
- YWHAZ (tyrosine 3-monooxygenase/tryptophan 5-monooxygenase activation protein zeta)
